Goblet CL0000160
Homo sapiens, Enrichr library Azimuth Cell Types 2021

Set type: marker genes of a cell type
Resource: https://azimuth.hubmapconsortium.org/

Genes (14):
AGR2, C3, CLIC1, COX5A, CXCL17, FAM3D, GABRP, LCN2, MSMB, PSCA, S100P, TXN, WFDC2, ZG16B
